Organism: Homo sapiens
Source: Rat Genome Database disease ontology annotations
Evidence codes: IAGP association of genotype and phenotype

Genes annotated directly (1):
- CSF1R (colony stimulating factor 1 receptor): IAGP from ClinVar; IAGP from OMIM; IAGP from ClinVar PMID:22503135; 6 more

Disease: BRAIN ABNORMALITIES, NEURODEGENERATION, AND DYSOSTEOSCLEROSIS
An autosomal recessive disorder characterized by brain abnormalities, progressive neurologic deterioration, and sclerotic bone dysplasia similar to dysosteosclerosis (DOS). Neurologic features include loss of previous motor and language skills, cognitive impairment, spasticity, and focal seizures. Brain imaging shows periventricular white matter abnormalities and calcifications, large cisterna magna or Dandy-Walker malformation, and sometimes agenesis of the corpus callosum.
Identifier: DOID:9005822
Synonyms: BANDDOS
Parent terms: is a neurodegenerative disease; is a Nervous System Malformations; is a Dysosteosclerosis
